Organism: Rattus norvegicus
Source: Rat Genome Database disease ontology annotations
Evidence codes: ISO sequence orthology

Genes annotated directly (1):
- Polg (DNA polymerase gamma, catalytic subunit): ISO from ClinVar PMID:12210792

Further genes annotated to more specific terms (2):
Avp, Magel2

Disease: central diabetes insipidus
A diabetes insipidus that is characterized by polyuria and polydipsia due to a deficiency in vasopressin synthesis.
Identifier: DOID:0081055
Parent terms: is a diabetes insipidus
Child terms with annotated genes: neurohypophyseal diabetes insipidus (2)
